# OXR1

Organism: Homo sapiens
Source: miEAA, NPInter mature

microRNAs (182):
hsa-miR-4298, hsa-miR-3121-3p, hsa-miR-532-3p, hsa-miR-300, hsa-miR-605-5p, hsa-miR-379-3p, hsa-miR-21-3p, hsa-miR-516b-3p, hsa-miR-381-3p, hsa-miR-624-3p, hsa-miR-302a-3p, hsa-miR-297, hsa-miR-2053, hsa-miR-30e-3p, hsa-miR-944, hsa-miR-380-3p, hsa-miR-874-3p, hsa-miR-340-3p, hsa-miR-30b-3p, hsa-miR-3128, hsa-miR-93-3p, hsa-miR-761, hsa-miR-4310, hsa-miR-369-3p, hsa-miR-323a-3p,
hsa-miR-520c-3p, hsa-miR-429, hsa-miR-4299, hsa-miR-372-3p, hsa-miR-2114-3p, hsa-miR-3143, hsa-miR-135b-5p, hsa-miR-520a-3p, hsa-miR-3192-5p, hsa-miR-17-3p, hsa-miR-431-3p, hsa-miR-2054, hsa-miR-567, hsa-miR-548b-3p, hsa-miR-326, hsa-miR-573, hsa-miR-7-2-3p, hsa-miR-30d-3p, hsa-miR-515-3p, hsa-miR-466, hsa-miR-15b-3p, hsa-miR-664a-3p, hsa-miR-548o-3p, hsa-miR-411-3p, hsa-miR-335-3p,
hsa-miR-518f-3p, hsa-miR-578, hsa-miR-1276, hsa-miR-616-3p, hsa-miR-4314, hsa-miR-518b, hsa-miR-520f-3p, hsa-miR-205-3p, hsa-miR-543, hsa-miR-589-3p, hsa-miR-30a-3p, hsa-miR-1237-3p, hsa-miR-590-3p, hsa-miR-548t-5p, hsa-miR-146b-3p, hsa-miR-518c-3p, hsa-miR-508-3p, hsa-miR-506-3p, hsa-miR-33a-3p, hsa-miR-1322, hsa-miR-1228-3p, hsa-miR-138-1-3p, hsa-miR-30c-1-3p, hsa-miR-3148, hsa-miR-135b-3p,
hsa-miR-376b-3p, hsa-miR-106a-3p, hsa-miR-29c-3p, hsa-miR-3126-3p, hsa-miR-374b-3p, hsa-miR-365a-3p, hsa-miR-518d-3p, hsa-miR-27a-3p, hsa-miR-569, hsa-miR-500a-3p, hsa-miR-302e, hsa-miR-1284, hsa-miR-587, hsa-miR-1183, hsa-miR-4291, hsa-miR-365b-3p, hsa-miR-376a-3p, hsa-miR-802, hsa-miR-302d-3p, hsa-miR-551b-3p, hsa-miR-885-3p, hsa-miR-10b-3p, hsa-miR-362-3p, hsa-miR-1208, hsa-miR-518a-3p,
hsa-miR-1305, hsa-miR-487a-3p, hsa-miR-545-3p, hsa-miR-744-3p, hsa-miR-3120-3p, hsa-miR-3119, hsa-miR-875-3p, hsa-miR-1244, hsa-miR-29a-3p, hsa-miR-607, hsa-miR-7-1-3p, hsa-miR-216b-5p, hsa-miR-513a-3p, hsa-miR-200b-5p, hsa-miR-568, hsa-miR-1299, hsa-miR-24-1-5p, hsa-miR-519a-3p, hsa-miR-101-3p, hsa-miR-323b-3p, hsa-miR-1323, hsa-miR-3065-3p, hsa-miR-330-3p, hsa-miR-1248, hsa-miR-548g-3p,
hsa-miR-526b-3p, hsa-miR-4307, hsa-miR-24-2-5p, hsa-miR-106b-3p, hsa-miR-29b-2-5p, hsa-miR-495-3p, hsa-miR-377-3p, hsa-miR-382-3p, hsa-miR-103a-2-5p, hsa-miR-1278, hsa-miR-452-3p, hsa-miR-582-3p, hsa-miR-3133, hsa-miR-186-3p, hsa-miR-1302, hsa-miR-302b-3p, hsa-miR-1285-3p, hsa-miR-135a-5p, hsa-miR-148a-3p, hsa-miR-494-3p, hsa-miR-520b-3p, hsa-miR-302c-3p, hsa-miR-141-3p, hsa-miR-26a-1-3p, hsa-miR-519b-3p,
hsa-miR-155-3p, hsa-miR-224-3p, hsa-miR-409-3p, hsa-miR-520e-3p, hsa-miR-214-3p, hsa-miR-154-3p, hsa-miR-4279, hsa-miR-519c-3p, hsa-miR-579-3p, hsa-miR-2115-3p, hsa-miR-628-3p, hsa-miR-1179, hsa-miR-200c-3p, hsa-miR-519e-3p, hsa-miR-374a-3p, hsa-miR-652-3p, hsa-miR-767-3p, hsa-miR-373-3p, hsa-miR-20b-3p, hsa-miR-20a-3p, hsa-miR-520g-3p, hsa-miR-520d-3p, hsa-miR-522-3p, hsa-miR-512-3p, hsa-miR-32-3p,
hsa-miR-221-3p, hsa-miR-633, hsa-miR-26a-2-3p, hsa-miR-656-3p, hsa-miR-519d-3p, hsa-miR-520h, hsa-miR-490-3p
